Set: Ganglioside GD2 (d18:0/20:0)
Species: Homo sapiens
Database: Harmonizome dataset HMDB Metabolites of Enzymes
Link: http://www.hmdb.ca/metabolites/HMDB11843
Set type: metabolite
Association: protein-metabolite associations by manual literature curation
Measurement: association by literature curation

Genes (39):
- B3GALT5 (beta-1,3-galactosyltransferase 5)
- B3GNT5 (UDP-GlcNAc:betaGal beta-1,3-N-acetylglucosaminyltransferase 5)
- CD1A (CD1a molecule)
- CD1B (CD1b molecule)
- CD1C (CD1c molecule)
- CD1D (CD1d molecule)
- CD1E (CD1e molecule)
- CPTP (ceramide-1-phosphate transfer protein)
- GBA2 (glucosylceramidase beta 2)
- GBGT1 (globoside alpha-1,3-N-acetylgalactosaminyltransferase 1 (FORS blood group))
- GLTP (glycolipid transfer protein)
- GLTPD2 (glycolipid transfer protein domain containing 2)
- GM2A (ganglioside GM2 activator)
- GPAA1 (glycosylphosphatidylinositol anchor attachment 1)
- LBP (lipopolysaccharide binding protein)
- NPC2 (NPC intracellular cholesterol transporter 2)
- PIGA (phosphatidylinositol glycan anchor biosynthesis class A)
- PIGB (phosphatidylinositol glycan anchor biosynthesis class B)
- PIGC (phosphatidylinositol glycan anchor biosynthesis class C)
- PIGF (phosphatidylinositol glycan anchor biosynthesis class F)
- PIGG (phosphatidylinositol glycan anchor biosynthesis class G (EMM blood group))
- PIGH (phosphatidylinositol glycan anchor biosynthesis class H)
- PIGK (phosphatidylinositol glycan anchor biosynthesis class K)
- PIGL (phosphatidylinositol glycan anchor biosynthesis class L)
- PIGM (phosphatidylinositol glycan anchor biosynthesis class M)
- PIGN (phosphatidylinositol glycan anchor biosynthesis class N)
- PIGO (phosphatidylinositol glycan anchor biosynthesis class O)
- PIGP (phosphatidylinositol glycan anchor biosynthesis class P)
- PIGQ (phosphatidylinositol glycan anchor biosynthesis class Q)
- PIGS (phosphatidylinositol glycan anchor biosynthesis class S)
- PIGT (phosphatidylinositol glycan anchor biosynthesis class T)
- PIGU (phosphatidylinositol glycan anchor biosynthesis class U)
- PIGV (phosphatidylinositol glycan anchor biosynthesis class V)
- PIGW (phosphatidylinositol glycan anchor biosynthesis class W)
- PIGX (phosphatidylinositol glycan anchor biosynthesis class X)
- PIGY (phosphatidylinositol glycan anchor biosynthesis class Y)
- PIGZ (phosphatidylinositol glycan anchor biosynthesis class Z (Gwada blood group))
- PLEKHA8 (pleckstrin homology domain containing A8)
- PLEKHA8P1 (pleckstrin homology domain containing A8 pseudogene 1)
